ATOX1
Homo sapiens, Harmonizome dataset Pathway Commons Protein-Protein Interactions

antioxidant 1 copper chaperone. This gene encodes a copper chaperone that plays a role in copper homeostasis by binding and transporting cytosolic copper to ATPase proteins in the trans-Golgi network for later incorporation to the ceruloplasmin. This protein also functions as an antioxidant against superoxide and hydrogen peroxide, and therefore, may play a significant role in cancer carcinogenesis. Because of its cytogenetic location, this gene represents a candidate gene for 5q-syndrome. [provided by RefSeq, Jul 2008] (NCBI Entrez Gene Database, 475)

Link: http://www.ncbi.nlm.nih.gov/gene/475
Set type: interacting protein
Association: protein-protein associations from low-throughput or high-throughput protein-protein interaction data
Measurement: association by data aggregation

Genes (4):
ATP7A, ATP7B, FKBP4, UBC
